# primary coenzyme Q10 deficiency 5

Organism: Xenopus laevis
Source: Alliance of Genome Resources disease annotations
Evidence codes: IEA electronic annotation

A primary coenzyme Q10 deficiency that has material basis in an autosomal recessive mutation of the COQ9 gene on chromosome 16q21.

Associated genes (2):
- coq9.L (coenzyme Q9 L homeolog): implicated via orthology, IEA based on COQ9 (Hsa)
- coq9.S (coenzyme Q9 S homeolog): implicated via orthology, IEA based on COQ9 (Hsa)

Identifier: DOID:0070242
Synonyms: COQ10D5; COQ9-RELATED CONDITION; COQ9-RELATED DISORDERS; encephalopathy-hypertrophic cardiomyopathy-renal tubular disease syndrome; ORDO:319678
Parent terms: is a coenzyme Q10 deficiency disease
